# BBSome

Organism: Homo sapiens
Source: HGNC gene groups

The BBSome is a component of the basal body and is involved in formation of the primary cilium. The BBSome is a complex of seven Bardet-Biedl syndrome (BBS) proteins: BBS1, BBS2, BBS4, BBS5, BBS7, TTC8 (aka BBS8) and BBS9. In addition the BBSome contains the BBIP10 protein. References: PMID:17574030, PMID:19549489.

Members (8):
BBIP1, BBS1, BBS2, BBS7, BBS9, BBS5, TTC8, BBS4

Identifier: HGNC group 1122
Parent terms: subgroup of Intraflagellar transport complexes
